Organism: Macaca mulatta
Source: Gene Ontology annotations
Aspect: molecular function
Evidence codes: IBA biological aspect of ancestor; IEA electronic annotation

Genes annotated directly (3):
- NMRK1: enables, IEA; IBA
- NMRK2: enables, IBA; IEA
- UPRT (uracil phosphoribosyltransferase homolog): enables, IBA

GO term: nicotinate riboside kinase activity
Catalysis of the reaction: N-ribosylnicotinate + ATP = ADP + 2 H+ + nicotinate mononucleotide.
Identifier: GO:0061769
Synonyms: nicotinic acid riboside kinase activity; ribosylnicotinate kinase activity; ribosylnicotinic acid kinase activity
Parent terms: is a kinase activity; is a phosphotransferase activity, alcohol group as acceptor
